Organism: Drosophila melanogaster
Source: FlyBase gene groups

Members (2):
- CG8728 (uncharacterized protein)
- UQCR-C1 (Ubiquinol-cytochrome c reductase core protein 1)

Gene group: Mitochondrial processing peptidase (MPP)
Identifier: FBgg0002140
